Set: CHiP STAT3-19079543
Species: Mus musculus
Database: Enrichr library ESCAPE
Study: PMID:19079543
Set type: gene sets from embryonic stem cell studies: binding targets, perturbation responses, interactions and screen hits
Resource: http://www.maayanlab.net/ESCAPE/

Genes (948):
Zbtb7c, Prodh, Prrt3, Irf1, Ube2m, Frzb, Mcl1, Ptp4a1, Agap2, Me3, Lgi1, Ergic3, Uba1, Garre1, Slc12a4, Ywhah, Sec61a1, Pfkm, Fdx1, Ulk1, Csgalnact1, Ccni, Zfp146, Slc39a11, Fras1,
Rangrf, Adrb2, Glis3, H1f7, Zfr2, Cpn2, Kazald1, Pim1, Hoxb6, Tmed1, Gnb5, Nrp2, Serpina3h, Ehd1, Chka, Nploc4, Stambpl1, Dusp26, Ncoa6, Hoxb8, Cpne5, Liat1, Rax, Bhlhe22, Gpr35,
Hoxc13, Wdfy3, Trib3, Slc26a8, Tmem63c, Fam32a, Prss27, Kcnk9, Tnfsf11, Senp8, Igf2bp3, Herpud1, Lhx8, Rasef, Ifi211, Hgsnat, Kbtbd12, Bcas1, Sel1l2, Nyap1, Hoxa7, Tchhl1, Tonsl, Ncoa2, Or1o11,
AI553587, Sec14l2, Rnf166, X99384, Upf1, Azin2, Krtap19-3, Ythdf1, Maea, Pdcd7, Prkcb, Atg10, Postn, Olig2, BC023105, Asic3, Usp30, Myoz3, Stk3, Atf3, BC023818, Kirrel1, Akirin2, Nkx2-3, Tmem132e,
Cers6, Pip5k1c, Lbx1, Lhx9, Mdga2, BC054059, Sstr3, Slc41a2, Rlim, Icam1, Xylt2, Tnfsf9, Miga2, Muc1, C130073F10Rik, Zfp36l1, Lhx2, Tgtp2, Myo1g, Tpm4, Zbtb24, Emb, Dnajc18, Or4b1, Elof1,
Wnt6, Sfr1, Tmem54, Cct8l1, Mrgpra3, Cox6a2, Hoxb9, Pdzk1, Gsx2, Ndufb7, Sema4d, Lpp, Six2, Cbx4, 1700001J03Rik, Opn5, Zfp11, Itgal, Ormdl3, Stat2, Nrbf2, Nemf, Xkr4, Shc1, Or52e7,
Ctsz, Mogat2, Arv1, Tpt1, Nsl1, Rida, Mpv17, Or2ag18, Bpifc, Zic5, Prss48, Arih1, Steap1, AI480556, Larp4b, Hacd1, D430018E03Rik, Or5ac15, Plcd3, Nsmce1, Ndst2, Spats1, Med26, Gstm6, Rab5a,
Mks1, Ssbp4, Ghrh, Tyrobp, Adm2, B3gnt7, Dlgap2, Rest, Pwp2, Cyp2j5, Zfat, Uba3, Tril, Slc27a2, Pitx2, Pkn2, Drc7, Oprl1, Itgb4, Npas3, Eif1a, Cpa1, Tmem177, Sub1, Unc5b,
Sox21, Isl2, Nasp, Col12a1, Bace1, Lrp6, Pnkd, Id1, Tafa4, Speer4b, Apobec3, Cdc42ep2, Psmd7, Gstcd, Dym, Hand2, 2410002F23Rik, Sptssa, Kcnb1, Shld2, Has2, Ppm1f, Klc4, Nectin2, Gata6,
Kars1, Sim1, Nr2f1, Adm, Nras, Orc5, Mfap1a, Sgcb, Aars2, D030018L15Rik, Or6b2b, Tars1, Kdsr, Or8d6, Slc29a2, Mycn, Aldh3b1, Psmc4, Gas2l1, Tomm7, Slc6a13, Enc1, Krtap13, Syn1, Apoh,
Fgf12, Aacs, Pdgfb, Zfp787, Pcdhgb6, Cables2, Nln, Ephx1, Apbb2, Mecom, Cers4, Nmral1, Tfap2a, Tenm4, Zfp57, Abca13, Nr4a2, Siah1a, 40243, Ldlrap1, Ocm, Ptprm, Ceacam9, Hmx1, Or51e1,
AW491445, Fbxo7, Ywhaz, Hoxb4, Pramel27, Ifitm2, Rb1cc1, Hoxa10, Tpst2, Ptf1a, Traf4, Fam120b, Ly6g6e, Anp32b, Cyp51, Dlg1, Timeless, Mllt6, BC060267, Clpp, Fam91a1, Sh2b3, Krt31, Rnd3, Txnrd1,
Man1a2, Nol11, Pcdhga10, Cdc123, Ehbp1l1, Gdf10, Brd2, Dmrt2, Nkx2-2, Rps6kb2, Nsg1, Slc14a2, Slc34a3, Eppk1, Akap8, H2al2a, Stc1, Lypd2, Col27a1, Tead1, Wdr72, Twf1, Socs3, Rpl24, Chlsn,
Wnt2b, Vps11, Pax6, G0s2, Smad2, Arl6ip6, Vwa5a, Cdk7, Mcm2, Brwd1, Pfkfb4, Ddhd1, Nos1ap, Trmt2a, Cacna1f, Lhx5, Mxd3, Copg1, Krtap13-1, Hspbp1, Mbd3, Rrp1b, Pank1, LOC638345, AI595366,
AI987944, Selenbp1, Lynx1, Plekhf1, Hspa2, Foxb2, Hmgb4, Ldb1, Xpo6, Stat3, Tmprss6, Pou3f2, Vax1, Glo1, Ss18l1, Jam2, Egr2, Slc6a2, Runx3, Haglr, Nacc2, Nde1, Cep112, Lsm14b, Epgn,
Snrpa, Cacna2d3, Slc30a7, AI173486, Prr14l, Art2b, Rbm3, E230015B07Rik, Foxd1, Pou4f3, Zfp593, Slc30a5, Pax5, Vwc2, Abhd15, Fbf1, Gm4792, Coro2a, Hgh1, Mrps5, Hivep3, Tradd, Cep128, Dab2ip, Fbxo39,
Pip5kl1, Depdc1b, Mras, Fgfr1, B630019A10Rik, Helz, Odc1, Figla, Sfrp1, Fancc, Eomes, Rilp, Foxl2, Pitx1, Smim7, Slc10a4, Glra4, Spidr, Nfil3, Gab2, Asrgl1, Fos, A130082M07RIK, 1700001O22Rik, Unc119,
Ubl7, Foxf1, Nr2f2, Cables1, Mycbp, Lhx1, Mypop, Hirip3, Rrm2b, Csrp2, Gabra1, Extl1, Dnajc22, Spsb1, Nkx2-5, Trarg1, Dnajc11, Ikzf1, Nudt12, Scn4a, Hoxc12, Slc14a1, Lrrc46, Fkbp8, Hook2,
Xpo7, Necap2, Nr5a1, Phf19, Txnl1, Zfp219, Ccl3, Rps24, Gipc3, Six3, Aen, Gdnf, Retreg3, Zkscan6, Frem1, Bid, Mafb, Hlx, Col8a2, Asxl1, Atp5mc2, Sall4, Scly, LOC432615, Zfand3,
Tomm22, Wfdc21, Brsk2, Tfcp2l1, Ndufa5, Zfp423, Ccdc80, Cyb5r3, Hps3, Klk1b27, Adap2, Flot1, Hpx, Hoxc8, Tmub1, Dpp6, Mier2, Prss23, Hspa4l, Kcnj2, Pcdhb16, LOC331392, Fam53b, Tsku, Zscan10,
Pak4, Pigw, Dido1, Nrtn, Hoxa3, Ankrd24, Fabp1, Tmem44, Kremen2, Nectin3, Drc4, Secisbp2, Ndufa10, Polq, Tmem198b, Tbx2, Osr2, Vps28, Ripk1, Kctd21, Ptpru, Frmd8, Rac2, Dcaf12l1, Kcnk2,
Spns1, Snrpb2, Zscan20, Ralbp1, Stpg1, Or10d5j, Zfp459, Mcm9, Esrp2, Eef1g, Dhrs3, Wnk2, Ptpn1, Mcrs1, Arhgap24, Nfkbie, Alppl2, Il6st, Cnp, Tspear, Yipf7, Cbln1, Dennd2c, Pax9, Pcolce,
Npffr2, Rpusd4, LOC434446, Mutyh, Alyref, Ndst1, Coq7, Cox7a2, Mcoln2, Tcl1b2, Msx1, Sulf2, Cripto, Sptb, Lad1, Mllt3, Fev, Map3k4, Glb1, Gbx1, Fosl2, Arln, Rab7, Strn, Elmo2,
Gad1, Rnasel, Akap19, Dpf3, Cdkn2c, Barhl2, Foxa2, Gypc, Rabep2, Gas7, Ppm1b, Scg2, Gata2, Epb41, Tbk1, Sema4f, Lce1h, Ca8, Galnt17, Hoxd9, Lef1, Il16, Suox, Prox1, Syn3,
Diaph2, Cdr1os, Fam20b, Scp2, Gtf2a2, Khdrbs3, Lin28a, Msh6, Abca8b, Osr1, Kcnj6, Pcdhga12, Coil, Cyp1b1, OTTMUSG000000, Foxl1, Asap3, Helb, Ift20, Dhrs13, Or6b13, Emx2, AI450540, Osbpl1a, Krt42,
Scnm1, Rpl7l1, AU018778, Zic1, Wars1, Dnajc27, Fbxo15, Lyzl1, Dll3, Fezf2, Onecut1, Slc30a1, Jph2, Pcdh10, Sgk2, Hoxd10, Ryr2, Bdkrb2, Man1a, Gtpbp6, Bhlha15, Serpinf2, Gria2, Rnf113a1, Tmem25,
Pax7, Nup58, Naprt, Csn1s2b, Hoxb13, Arid5b, Krtap16-3, Tcf3, Tpp2, Wsb2, Slc4a3, Zfp365, Grik4, Nfatc1, Trmt9b, Col4a3, Rybp, Recql5, Pcsk9, Fut4, Ecel1, Ca10, Drc5, Bsn, B3gat1,
Foxd2, Ano1, Ntn5, Wnt7b, Stx6, Ceacam18, Cux2, A130023I24Rik, Pigl, Fam110a, Armc2, AI461788, Rtca, Ccdc70, Taf1c, Ddx59, Or2l13b, Pld1, Itga3, Armc12, Sp8, Lrrk1, Scn8a, Gnas, Atp2b2,
Fimp1, Msx3, Tpd52l1, Golph3, Lep, Mcf2, Ier5l, BC005624, Fbn2, Defb19, Zfp60, Pllp, Nup153, Pde6g, Kdm6b, Or2r2, Duoxa1, Zfp503, Tcf25, Enam, Onecut2, Barx1, Styk1, Myd88, Ttc4,
Zfp36, Slc7a4, Pth1r, Eif3l, Gtf2f1, Atoh8, Glyctk, Fdps, Laptm4b, Or51i1, LOC544922, Lrrc2, AW125753, Wac, Zfyve19, Smarca1, Bmerb1, Kif22, Pramel13, Fbxl18, Rtn2, Plekhg3, Pou4f2, Baz2b, Rbbp6,
Smug1, Fastkd1, Nkx1-2, Pknox2, Pear1, Shisa3, Cuedc2, Bag1, BC010787, Frat2, Sfrp5, Eif4enif1, Prkar1b, Ipo9, 5730596B20Rik, Psmb8, 4632433K11Rik, Cfd, Mef2d, Rab32, Acvr1, Sirt5, Rora, AI428936, Timmdc1,
Htra1, P2ry12, Cpn1, Tmem39b, Sdk2, AW555464, Zfp286, Rsrp1, Cstad, Srxn1, Prag1, Hacd2, Bltp3b, Man1b1, 40426, Ntn4, Gata3, Lap3, Foxc2, Grm8, Rusc1, Hoxa11, Ptbp1, Spag5, Champ1,
Stra6l, Noxa1, Clcn7, Epha7, Cnppd1, Krcc1, Thpo, Tmem86a, Eml6, Cnnm4, Nacc1, C130046B21Rik, Otos, Gckr, Tnnt1, Ly6h, D8Ertd738e, Sall3, Slco2b1, Ash2l, LOC434280, Fbrsl1, Prss54, Prr14, Pcdh1,
Cadps2, Rtn4ip1, Bhlhe41, C130021I20Rik, C1rl, Hoxc6, Hoxd13, Zfp239, Mpnd, Mkx, Or3a1d, Tfap2e, Stau1, Dolk, Zfp566, Fcf1, Tspan32, Ldlr, Polg2, Pax1, Slc25a51, Nfu1, Slc32a1, Ifi202b, Alox12,
Prkce, Rgs5, Chrdl2, Pdgfra, Frs3, Rubcn, Robo4, Dcst1, Atp6v1e2, Tmem134, Ebf1, Lsm4, LOC545007, Pi4ka, Ppp1r15b, Wif1, Rpl3l, Suclg2, Lrrc28, Eea1, Tcf7, Nt5dc2, Errfi1, Stk40, Trak1,
Shc4, Adora1, Rce1, Siglecl2, Rarg, Pcdhgb5, Espl1, Irf2, Smarcd2, Cmtm7, Gtf3c3, Ncdn, Sbspon, Tacc2, Slc7a5, Ube2r2, Thoc7, Snf8, Emx1, Mt2, Pus1, Arl4c, Dlx5, Foxd4, Upk3b,
Fga, Nalcn, Prdm1, Micall2, Pisd-ps3, Hadha, Prickle1, Meak7, Acsbg3, Or6c68, Syncrip, Adarb2, Alg14, Gfra4, Nme1, Pcnx3, Rbbp5, Tom1l1, Stat1, Ostc, Tmem229a, Gns, Csdc2, A730020M07Rik, Sftpd,
Lrrc37, Plekha7, Gnb2, Sox15, Galnt7, Acox1, Ebf2, Lmx1b, Smap1, Rpusd2, Apobec2, Rnf125, Wt1, Slc39a5, Axl, Atp11a, Adipor2, Ing1, Stambp, Cdk2ap2, Hs3st3b1, Fam3b, Ablim1
